Gene set: PMC3921136-CIN-13-2014-021-s001.pdf-146-PAX3 PAX3
Species: Homo sapiens
Database: Enrichr library Rummagene transcription factors
Study: PMC3921136
Set type: gene sets mined from supplementary tables of open-access papers
Resource: https://rummagene.com/

Genes (68):
PAXIP1, PCDHB7, PC, PBRM1, PCDH11Y, PCMT1, PBX2, PCGF3, PCCA, PBLD, PBXIP1, CDHR2, PCDH12, PCBD1, PCMTD1, PCDHB10, PAX4, PCDHB12, PCDH17, PCBP4, PCDHB16, PAX8, PCDHB15, PCDH20, PCDHB3,
PCDHB1, PCDHB6, PAX7, PCDH19, PCDHB11, PCDHB13, PBX3, PCDHB5, PCDH1, PAX6, PCDH11X, PBX4, PCK1, PCIF1, PCDHB9, PCDHB8, PCGF6, PCBD2, PCDH7, PCGF1, PCDHB2, PAX9, PAX5, PCLO, PBK,
PCDHB4, PCF11, PCGF2, PCDH8, PCM1, PBX1, PCDH15, PCGF5, PCDH18, PCBP3, PCDHAC2, PCID2, PCK2, CDHR1, PCDHB14, PCBP1, PCDHGA8, PCBP2
